ABC1 LUNG TenPx04
Homo sapiens, Enrichr library CCLE Proteomics 2020

Set type: proteins with high abundance in a cell line or tissue by mass spectrometry
Resource: https://portals.broadinstitute.org/ccle

Genes (326):
PRLR, PPP1R21, ZXDB, SGSM1, DYNLT2B, GOLPH3, ZNF419, NEK7, HYCC2, HEATR5A, RTL8A, RAB19, MEA1, TMEM259, ABCC6, MSH2, MDFIC, DCLK3, SLC1A6, SMAGP, RHBDD3, LATS2, ZFYVE9, SLC1A3, ILRUN,
TRIP10, CDKN1C, ANKRD36, FKBP1A, MINDY2, DENND11, ACBD6, SCHIP1, MVK, SPRY1, PCYT1A, ATPSCKMT, RNF13, STK11, USP43, SIGLEC6, MAP1B, CYRIB, PLEKHG4B, BAG6, TOMM34, SLK, ICAM1, STRADB, FAIM,
PLEKHA8, CASTOR2, COPE, ABCC10, FBXO4, BPGM, ERP29, STARD9, NDRG2, TEN1, ZNF503, XAGE2, CCDC117, OTUD4, TMEM205, BBS9, QKI, GPC4, RCN2, DIPK2A, LRP1B, RDX, CDC42EP3, NSFL1C, KCNK1,
HIF1AN, BCL9L, AP4S1, RBMS1, BCAT1, SLC2A3, TARBP1, PLEKHA1, DCUN1D1, LRP6, PGBD3, RC3H1, PRKCI, GDPD3, LIMA1, FNBP1, SBNO2, ARHGAP10, MEP1A, STK3, FREM2, IGF2BP2, ITPKC, OSBPL3, AP1B1,
TTC7A, SIAH2, IGF2BP3, PTGS2, TMOD3, HDAC7, SLC11A2, SOX2, ELAVL2, OTULIN, SLC37A1, EFHD1, TRIM31, PXYLP1, ENOX2, SLC29A3, KIDINS220, CEP68, COMT, PDE5A, KLHL22, FSTL1, TMEM267, MSH6, HROB,
PANX2, ADI1, CYP1B1, DTD2, SEC13, ZNF273, CLIC3, CNOT12, C8orf76, AP3B2, GYG1, BID, SWI5, STK17B, FBXW8, MYL6B, PEG10, NRBP1, PRDX6, CNTROB, PTGES, TRIM16, ARAP2, TAF4B, EZR,
RHOU, SULT1E1, MAP1A, PARD6G, ENPEP, PSMF1, SDHAF2, ADAP2, FEZ2, SUB1, KPNA5, AXIN1, SLC6A9, INAVA, NT5C2, OBSL1, TRPC6, RALGPS2, REXO2, PCDHA13, EEA1, MYL3, CAST, SCG3, SLC44A2,
KIFC3, HTATSF1, NAP1L1, SLC3A1, STC2, MPZL2, RCN1, CLDN6, MIF4GD, SNX2, SLC38A2, AMDHD1, NAALADL2, NR3C1, TMEM45B, PGAP2, THEMIS, ZC3H6, FILIP1, WDR70, SVEP1, SMC1B, CDKN2B, IDS, CCDC120,
MPP3, KLHDC7B, RNF7, RANBP17, TBC1D12, SGPP1, RBMS2, UPK1B, ULK1, CHEK2, VSIG10L, GAB1, RBMS3, DNAJB14, C1orf198, PEX13, ABCC5, PDLIM1, DCHS2, SPRR3, IGF2, ATP6V1B1, PCYT1B, C19orf33, SCRN1,
SARAF, FDX1, PTK7, TTC9, GPSM2, CUL7, TSC22D1, PLS3, BRCC3, FMR1, CLIC5, SLC6A14, PTK2B, MSLN, NEK1, DAP, LASP1, S100A11, G6PD, CYTH3, ZNF616, RHOBTB3, TTC13, PBX2, SLFN11,
EPS15, FHIP1A, BNC2, C10orf88, SENP5, STYX, CD99L2, ZNF738, MACROD2, TET1, KLHL25, ATRN, MPP7, MAB21L4, UBXN7, GLCCI1, EHD3, DCUN1D2, NCK1, PI4KAP2, SH3YL1, BTG3, ANK3, GOLGA8Q, HOXC13,
EFR3A, SLC9A6, RNF6, UPK3B, CAB39L, GYS1, ALDH16A1, HNRNPM, TARBP2, GUCD1, TRMT44, SPTLC3, CCNQ, CKS1B, SNAP29, SDHA, TNKS2, MLF2, ETHE1, ST7, UGP2, ANKRD13C, GIPC1, PSPH, ZBTB34,
STRN, PARD6B, PI4KA, COPB2, ANXA7, ACAP3, PSAT1, CUL9, GOLIM4, PDIA6, GAN, KIAA0513, DLG1, TMEM41A, CRKL, PDCD6, DNAH3, MCM9, SCD, SIK2, ANKH, SCD5, MGAT3, MAP3K20, LMO7,
UBOX5
